Organism: Xenopus laevis
Source: Gene Ontology annotations
Aspect: molecular function
Evidence codes: IEA electronic annotation

Genes annotated directly: enables, IEA (5):
cpvl.L, prcp.L, prcp.S, scpep1.L, ctsa.L

GO term: serine-type carboxypeptidase activity
Catalysis of the hydrolysis of a single C-terminal amino acid residue from the C-terminus of a polypeptide chain by a catalytic mechanism that involves a catalytic triad consisting of a serine nucleophile that is activated by a proton relay involving an acidic residue (e.g. aspartate or glutamate) and a basic residue (usually histidine).
Identifier: GO:0004185
Synonyms: serine carboxypeptidase activity
Parent terms: is a carboxypeptidase activity; is a serine-type exopeptidase activity
